Organism: Caenorhabditis elegans
Source: WormBase anatomy annotations

Genes expressed here (2):
- egl-18 (Putative transcription factor egl-18): WBPaper00004833
- elt-6 (Transcription factor elt-6): WBPaper00004833

Genes expressed here: enriched, WBPaper00061340 (299):
acs-5, adah-1, afd-1, algn-2, angl-1, ard-1, arx-7, B0285.3, B0361.3, B0507.1, bam-2, brc-2, brd-1, C04A2.15, C05A9.2, C05D10.4, C06B8.7, C08B11.9, C09G12.17, C13F10.6, C14B1.2, C14B1.3, C14B9.2, C14H10.2, C15C7.6,
C17F4.8, C17G10.1, C17G10.13, C24F3.2, C37A5.7, C40A11.2, C40A11.6, C45B11.6, C47B2.2, C48D1.1, C50B8.4, C50F2.2, C51E3.10, C53B7.3, cdc-14, cdh-3, cdk-1, ceh-34, ceh-53, cest-17, cest-34, citk-1, clec-187, cnd-1, col-99,
com-1, cox-11, cpsf-2, crld-1, csn-5, cup-14, cutl-11, cutl-28, cya-1, cyn-15, daf-14, dao-5, dap-1, dct-1, dct-16, ddx-52, del-7, dex-1, dma-1, dmsr-5, dnj-27, dod-6, dog-1, dylt-3, eak-4,
EEED8.2, eef-2, efl-3, egl-46, elo-6, emr-1, enpl-1, enu-3.2, ergi-1, exc-7, exo-3, F01F1.15, F09B12.7, F13A7.11, F13H8.8, F14B4.1, F15A4.2, F17A9.4, F19C6.4, F21D9.1, F26E4.7, F28B4.4, F33H2.6, F35D11.4, F35E8.10,
F35E8.2, F35G12.7, F40G12.5, F44E2.4, F45F2.10, F46H5.3, F53B2.5, F53B3.3, F53C3.7, F53H2.3, F54D5.15, F54F11.1, F56C9.8, F56D2.3, F57B1.6, fbxl-2, fdx-2, fhod-1, fic-1, fkh-2, fkh-7, frm-2, gadr-3, gcc-1, gfl-1,
glit-1, gos-28, gtnt-24, H06I04.6, ham-1, hda-10, hex-2, hil-2, hil-3, hil-4, him-10, his-24, his-60, hlh-2, hlh-6, homt-1, hsp-16.20, hsp-3, hst-3.2, ina-1, K01C8.2, K06B9.6, K08C7.1, K08F4.3, K09A11.1,
K10H10.12, K11G12.6, knl-2, lam-3, let-522, lgc-27, lido-12, lido-8, lin-45, lnkn-1, lon-2, M110.10, M163.1, magu-2, mct-6, mdf-2, mif-4, mob-3, msh-6, msp-78, msrp-7, nac-2, nep-13, nhr-136, nhr-140,
nhr-161, nhr-162, nhr-206, nhr-42, nish-1, nmat-1, npp-16, npp-24, nspb-9, nyn-1, ogdh-2, parg-1, pash-1, pdi-1, pdi-3, pdi-6, pfut-1, pha-4, pitr-3, plx-2, pod-1, polk-1, pqn-25, pros-1, prp-3,
ptrg-1, R05D3.8, R09D1.12, R12A1.3, R12B2.2, R12B2.3, R12B2.7, R12E2.8, rabr-1, rig-3, rpc-11, sdz-1, sdz-21, sec-61.A, shc-2, slc-17.4, sma-4, smf-1, smrn-1, spig-12, srh-240, srr-4, srx-115, srz-83, str-145,
swsn-6, sym-2, sys-1, T02C1.2, T02E9.5, T02E9.6, T04H1.5, T05H4.11, T06C12.14, T09A12.1, T09B4.2, T12D8.5, T12G3.4, T14F9.2, T20G5.8, T24B8.3, T27F7.12, tag-52, tba-2, tbb-2, tbc-2, tbx-2, tcl-2, tost-1, trm-61A,
tsp-13, tsp-16, tsp-17, ttr-54, ttr-9, ubc-20, ugt-57, ugt-61, unc-116, unc-31, W01C8.5, W04A8.3, W04C9.4, W04H10.2, wrm-1, wve-1, Y17G9B.11, Y37E11AL.2, Y39A3CL.3, Y39E4B.5, Y47G6A.31, Y49E10.18, Y49F6C.8, Y4C6B.1, Y51H7C.10,
Y54G11A.2, Y54G2A.50, Y59C2A.2, Y61A9LA.7, Y62F5A.9, Y66D12A.24, Y69A2AR.32, Y71H2AM.1, Y71H2AM.6, Y71H2B.5, ZC190.4, zeel-1, zen-4, zhp-2, zipt-3, zipt-7.1, zipt-9, ZK512.1, ZK643.2, ZK792.1, ZK795.2, ZK836.3, ZK899.2, ztf-11

Structure: MSaaaaapa
embryonic cell
Identifier: WBbt:0006202
Parent terms: is a embryonic cell
